# Hedgehog Signaling Pathway WP492

Organism: Drosophila melanogaster
Source: FlyEnrichr library WikiPathways 2018
Set type: genes taking part in a curated pathway

Genes (10):
- Bin1 (Bicoid interacting protein 1)
- Cdk1 (Cyclin-dependent kinase 1)
- ci (cubitus interruptus)
- CycB (Cyclin B)
- hh (hedgehog)
- ptc (patched)
- Rab23 (Rab23)
- Sin3A (Sin3A)
- smo (smoothened)
- Su(fu) (Suppressor of fused)
